Organism: Homo sapiens
Source: Harmonizome dataset HMDB Metabolites of Enzymes
Set type: metabolite
Association: protein-metabolite associations by manual literature curation
Measurement: association by literature curation

Genes (25):
- ADH1A (alcohol dehydrogenase 1A (class I), alpha polypeptide)
- ADH1B (alcohol dehydrogenase 1B (class I), beta polypeptide)
- ADH1C (alcohol dehydrogenase 1C (class I), gamma polypeptide)
- ADH4 (alcohol dehydrogenase 4 (class II), pi polypeptide)
- ADH5 (alcohol dehydrogenase 5 (class III), chi polypeptide)
- ADH6 (alcohol dehydrogenase 6 (class V))
- ADH7 (alcohol dehydrogenase 7 (class IV), mu or sigma polypeptide)
- UGT1A1 (UDP glucuronosyltransferase family 1 member A1)
- UGT1A10 (UDP glucuronosyltransferase family 1 member A10)
- UGT1A3 (UDP glucuronosyltransferase family 1 member A3)
- UGT1A4 (UDP glucuronosyltransferase family 1 member A4)
- UGT1A5 (UDP glucuronosyltransferase family 1 member A5)
- UGT1A6 (UDP glucuronosyltransferase family 1 member A6)
- UGT1A7 (UDP glucuronosyltransferase family 1 member A7)
- UGT1A8 (UDP glucuronosyltransferase family 1 member A8)
- UGT1A9 (UDP glucuronosyltransferase family 1 member A9)
- UGT2A1 (UDP glucuronosyltransferase family 2 member A1 complex locus)
- UGT2A3 (UDP glucuronosyltransferase family 2 member A3)
- UGT2B10 (UDP glucuronosyltransferase family 2 member B10)
- UGT2B11 (UDP glucuronosyltransferase family 2 member B11)
- UGT2B15 (UDP glucuronosyltransferase family 2 member B15)
- UGT2B17 (UDP glucuronosyltransferase family 2 member B17)
- UGT2B28 (UDP glucuronosyltransferase family 2 member B28)
- UGT2B4 (UDP glucuronosyltransferase family 2 member B4)
- UGT2B7 (UDP glucuronosyltransferase family 2 member B7)

Set: 2,2,2-Trichloroethanol
A chloroethanol that has formula C2H3Cl3O. (Chemical Entities of Biological Interest Ontology, CHEBI_28094)
Link: http://www.hmdb.ca/metabolites/HMDB41796
